Set: PMC7014612-12864 2020 6559 MOESM1 ESM.xlsx-down idlist-Gene Name
Species: Homo sapiens
Database: Enrichr library Rummagene signatures
Study: PMC7014612
Set type: gene sets mined from supplementary tables of open-access papers
Resource: https://rummagene.com/

Labelled down (42):
SCD, MAN2B1, HTR6, AUH, CD63, ITGA4, SSH2, FLT1, PAK2, CRISPLD2, DOCK1, POU4F3, HRH2, RGS17, PTPN7, OSBP, SLC9A9, SLC46A1, SERPINB4, PTPRT, SERPINB3, ABCA4, FOSL1, SPOPL, ZNFX1,
EIF4ENIF1, BAHD1, PLPP3, WNK3, MAPKAPK2, MPDZ, PTPRS, NPC1, SLC9A6, RAB11FIP4, ADRA1A, UBP1, CAP2, ITGA9, PNLIP, PTPRA, FUT4
